# cellular response to unfolded protein

Organism: Saccharomyces cerevisiae S288C
Source: Gene Ontology annotations
Aspect: biological process
Evidence codes: IGI genetic interaction; IMP mutant phenotype

Any process that results in a change in state or activity of a cell (in terms of movement, secretion, enzyme production, gene expression, etc.) as a result of an unfolded protein stimulus.

Genes annotated directly (3):
- RAD6 (E2 ubiquitin-conjugating protein RAD6): involved in, IMP PMID:20462952
- UBR1 (E3 ubiquitin-protein ligase UBR1): involved in, IGI with UBR2 PMID:20462952; IMP PMID:20462952
- UBR2 (putative ubiquitin-protein ligase UBR2): involved in, IGI with UBR1 PMID:20462952

Further genes annotated to more specific terms (23):
- DER1 (derlin)
- YSY6 (Ysy6p)
- SPT20 (Spt20p)
- IRE1 (bifunctional endoribonuclease/protein kinase IRE1)
- HRD1 (E3 ubiquitin-protein ligase HRD1)
- BXI1 (Bxi1p)
- YHI9 (Yhi9p)
- SLT2 (mitogen-activated serine/threonine-protein kinase SLT2)
- VPS74 (Vps74p)
- HSP60 (chaperone ATPase HSP60)
- EDE1 (Ede1p)
- TRL1 (tRNA ligase)
- HAC1 (transcription factor HAC1)
- OPI1 (transcriptional regulator OPI1)
- TCM62 (Tcm62p)
- BCK1 (mitogen-activated protein kinase kinase kinase BCK1)
- KAR2 (Hsp70 family ATPase KAR2)
- ERO1 (ER oxidoreductin)
- ULI1 (Uli1p)
- YOS9 (Yos9p)
- OTU1 (ubiquitin-specific protease OTU1)
- DFM1 (Dfm1p)
- MID2 (Mid2p)

Identifier: GO:0034620
Parent terms: is a response to unfolded protein; is a cellular response to topologically incorrect protein
Child terms with annotated genes: endoplasmic reticulum unfolded protein response (21); mitochondrial unfolded protein response (2)
